Disease: Cognition Disorders
Species: Homo sapiens
Database: DisGeNET, curated associations
UMLS: C0009241
Class: Mental or Behavioral Dysfunction

Associated genes (38):
- APOE (apolipoprotein E): score 0.40; CTD; 1 papers
- APP (amyloid beta precursor protein): score 0.40; CTD; 5 papers
- COMT (catechol-O-methyltransferase): score 0.40; CTD; 1 papers
- FMR1 (fragile X messenger ribonucleoprotein 1): score 0.40; CTD; 1 papers
- MAPT (microtubule associated protein tau): score 0.40; CTD; 2 papers
- PSEN1 (presenilin 1): score 0.40; CTD; 1 papers
- GSK3B (glycogen synthase kinase 3 beta): score 0.36; CTD; 1 papers
- BCHE (butyrylcholinesterase): score 0.34; CTD; 2 papers
- DRD2 (dopamine receptor D2): score 0.33; CTD; 1 papers
- PTGS2 (prostaglandin-endoperoxide synthase 2): score 0.33; CTD; 1 papers
- EPO (erythropoietin): score 0.32; CTD; 1 papers
- CDK5R1 (cyclin dependent kinase 5 regulatory subunit 1): score 0.32; CTD; 1 papers
- EIF2S1 (eukaryotic translation initiation factor 2 subunit alpha): score 0.31; CTD; 1 papers
- FGF14 (fibroblast growth factor 14): score 0.31; CTD; 1 papers
- MAOA (monoamine oxidase A): score 0.31; CTD; 1 papers
- VIP (vasoactive intestinal peptide): score 0.31; CTD; 1 papers
- AGT (angiotensinogen): score 0.30; CTD; 1 papers
- CRH (corticotropin releasing hormone): score 0.30; CTD; 1 papers
- DRD3 (dopamine receptor D3): score 0.30; CTD; 1 papers
- FOSB (FosB proto-oncogene, AP-1 transcription factor subunit): score 0.30; CTD; 1 papers
- IGF2 (insulin like growth factor 2): score 0.30; CTD; 1 papers
- LAMB2 (laminin subunit beta 2): score 0.30; CTD; 1 papers
- SMAD4 (SMAD family member 4): score 0.30; CTD; 1 papers
- MET (MET proto-oncogene, receptor tyrosine kinase): score 0.30; CTD; 1 papers
- OTC (ornithine transcarbamylase): score 0.30; CTD; 1 papers
- OXTR (oxytocin receptor): score 0.30; CTD; 1 papers
- SLC1A1 (solute carrier family 1 member 1): score 0.30; CTD; 1 papers
- SLC6A4 (solute carrier family 6 member 4): score 0.30; CTD; 1 papers
- SLC10A2 (solute carrier family 10 member 2): score 0.30; CTD; 1 papers
- TSC1 (TSC complex subunit 1): score 0.30; CTD; 1 papers
- ZNF41 (zinc finger protein 41): score 0.30; CTD; 1 papers
- NR0B2 (nuclear receptor subfamily 0 group B member 2): score 0.30; CTD; 1 papers
- ABCC4 (ATP binding cassette subfamily C member 4 (PEL blood group)): score 0.30; CTD; 1 papers
- AFF4 (ALF transcription elongation factor 4): score 0.30; CTD; 1 papers
- SLC4A10 (solute carrier family 4 member 10): score 0.30; CTD; 1 papers
- SLC51B (SLC51 subunit beta): score 0.30; CTD; 1 papers
- SLC51A (solute carrier family 51 member A): score 0.30; CTD; 1 papers
- RAB40AL (RAB40A like): score 0.30; CTD; 1 papers
